# regulation of ATP:ADP antiporter activity (GO:0070926)

Organism: Mus musculus
Source: miEAA, GO Annotations indirect mature

microRNAs (2):
mmu-miR-124-3p, mmu-miR-155-5p
